Gene set: PMC3752952 F1
Species: Homo sapiens
Database: Enrichr library PFOCR Pathways 2023
Study: PMC3752952
Set type: genes read from a pathway figure of a published paper
Resource: https://pfocr.wikipathways.org/

Genes (41):
ATG5, BANK1, BLK, C2, C4A, C4B, CD19, CD22, CR1, CR2, CRP, CTLA4, DNASE1, ETS1, FAS, FCGR2A, FCGR3, FCGR3A, FCGR3B, FCGR4, IKZF1, IRAK1, IRF1, IRF5, ITGAM,
LYN, PDCD1, PTPN22, PTTG1, RASGRP3, SIGIRR, STAT1, STAT4, TLR7, TNF, TNFAIP3, TNFSF4, TNIP1, TREX1, TYRO3, ZFP36
